# hydroxyisourate hydrolase activity

Organism: Candida parapsilosis CDC317
Source: Gene Ontology annotations
Aspect: molecular function
Evidence codes: IEA electronic annotation

Catalysis of the reaction: 5-hydroxyisourate + H2O = 5-hydroxy-2-oxo-4-ureido-2,5-dihydro-1H-imidazole-5-carboxylate + H+.

Genes annotated directly (1):
- CPAR2_406950 (uncharacterized protein): enables, IEA

Identifier: GO:0033971
Parent terms: is a hydrolase activity, acting on carbon-nitrogen (but not peptide) bonds, in cyclic amides
